ZNHIT2 (Homo sapiens): relations recorded in MSigDB transcription factor motif sets

ZNHIT2 has its expression controlled by ELK1; PBX1.